Term: Weyers acrofacial dysostosis
Species: Homo sapiens
Database: DISEASES (Jensen lab), knowledge channel; confidence from 1 to 5
Description: An acrofacial dysostosis characterized by dental anomalies, nail dystrophy, postaxial polydactyly, and mild short stature that has material basis in heterozygous mutation in the genes EVC2 or EVC on chromosome 4p16.2.
Identifier: DOID:0111571
Synonyms: acrodental dysostosis of Weyers; acrofacial dysostosis of Weyers; acrofacial dysostosis, Weyers type; Curry Hall syndrome; WAD; Weyers acrodental dysostosis
Parent terms: is a autosomal dominant disease; is a acrofacial dysostosis; is a Congenital Limb Deformities; is a Multiple Abnormalities; is a Tooth Abnormalities

Genes annotated directly (2):
- EVC (EvC ciliary complex subunit 1): confidence 5, MedlinePlus
- EVC2 (EvC ciliary complex subunit 2): confidence 5, MedlinePlus
